synaptic vesicle exocytosis
Rattus norvegicus, Gene Ontology annotations

Fusion of intracellular membrane-bounded vesicles with the pre-synaptic membrane of the neuronal cell resulting in release of neurotransmitter into the synaptic cleft.

Identifier: GO:0016079
Parent terms: is a regulated exocytosis; is a establishment of localization in cell; is a vesicle-mediated transport in synapse; is a signal release from synapse; part of neurotransmitter secretion; part of synaptic vesicle cycle
Child terms with annotated genes: synaptic vesicle priming (23); synaptic vesicle fusion to presynaptic active zone membrane (13); calcium ion-regulated exocytosis of neurotransmitter (13); spontaneous exocytosis of neurotransmitter (2); calcium-dependent activation of synaptic vesicle fusion (15)
Aspect: biological process
Evidence codes: EXP inferred from experiment; IBA biological aspect of ancestor; IDA direct assay; IEA electronic annotation; IEP expression pattern; IMP mutant phenotype; IPI physical interaction; ISO sequence orthology; ISS sequence or structural similarity; TAS traceable author statement

Genes annotated directly (26):
- Snapin (SNAP-associated protein): acts upstream of or within, ISO | involved in, IBA
- Apba1 (amyloid beta precursor protein binding family A member 1): involved in, TAS PMID:9395480; IEA
- Stx1a (syntaxin 1A): involved in, EXP (occurs in glutamatergic synapse; occurs in cerebral cortex) PMID:7901002; IDA (occurs in glutamatergic synapse; occurs in cerebral cortex) PMID:7901002; IEP (occurs in glutamatergic synapse; occurs in cerebral cortex) PMID:7901002; IEA; 1 more
- Cadps (calcium dependent secretion activator): involved in, IEA
- Doc2a (double C2 domain alpha): involved in, IEP PMID:10651871
- Stxbp2 (syntaxin binding protein 2): involved in, TAS PMID:7768895
- Apba2 (amyloid beta precursor protein binding family A member 2): involved in, TAS PMID:9395480; IEA
- Cadps2 (calcium dependent secretion activator 2): involved in, IEA
- Syt1 (synaptotagmin 1): acts upstream of or within, ISO | involved in, TAS PMID:2333096; IEA
- Rab3a (RAB3A, member RAS oncogene family): acts upstream of or within, ISO | involved in, IMP (occurs in hippocampal neuron) PMID:16141272; IBA
- Snap25 (synaptosome associated protein 25): involved in, EXP (occurs in glutamatergic synapse; occurs in brain) PMID:8103915; IDA (occurs in glutamatergic synapse; occurs in brain) PMID:8103915; IEP (occurs in glutamatergic synapse; occurs in brain) PMID:8103915; ISO
- Sptbn2 (spectrin, beta, non-erythrocytic 2): involved in, IPI with UniProtKB:O15020 PMID:9826670
- Trim9 (tripartite motif-containing 9): involved in, IEP PMID:11524423
- Cplx2 (complexin 2): involved in, IDA PMID:11751907; IBA
- Snca (synuclein alpha): involved in, IEA; ISO
- Cplx1 (complexin 1): involved in, IDA PMID:11751907; IBA; IEA; ISO
- Stx7 (syntaxin 7): involved in, TAS PMID:11786915
- Vamp2 (vesicle-associated membrane protein 2): acts upstream of or within, ISO | involved in, IDA (occurs in cerebral cortex) PMID:1331807; IEP (occurs in cerebral cortex) PMID:1331807; IMP (occurs in cerebral cortex) PMID:1331807; ISS; 1 more
- Otof (otoferlin): acts upstream of or within, ISO | involved in, ISS; ISO
- Vamp7 (vesicle-associated membrane protein 7): involved in, EXP PMID:24210904; IDA PMID:24210904; IMP PMID:24210904
- Reln (reelin): involved in, EXP PMID:24210904; IDA PMID:24210904; IMP PMID:24210904
- Cplx3 (complexin 3): involved in, IBA; IEA; ISO
- P2rx7 (purinergic receptor P2X 7): acts upstream of or within, ISO
- Syt3 (synaptotagmin 3): involved in, TAS PMID:7791877
- Syt2 (synaptotagmin 2): involved in, TAS PMID:1856191; IEA
- Cplx4 (complexin 4): involved in, IBA

Genes annotated directly: involved in, ISO (5):
Unc13b, Stx1b, Unc13a, Unc13c, Ppfia3

Shown not to apply (1):
- Syt10 (synaptotagmin 10)

Further genes annotated to more specific terms (32):
Cacna1a Doc2b Efr3a Erc1 Erc2 Napa Prkaca Prrt2 Rims1 Rims2 Rims3 Rph3a Rph3al Snap23 Snap29 Snap47 Stx11 Stx2 Stxbp1 Stxbp3 Sv2a Synj1 Syt10 Syt11 Syt12
Syt13 Syt4 Syt5 Syt7 Syt8 Syt9 Vamp1
